# forebrain cell migration

Organism: Macaca mulatta
Source: Gene Ontology annotations
Aspect: biological process
Evidence codes: ISS sequence or structural similarity

The orderly movement of a cell from one site to another at least one of which is located in the forebrain.

Genes annotated directly (1):
- TYRO3 (TYRO3 protein tyrosine kinase): involved in, ISS

Further genes annotated to more specific terms (21):
ADAT2, ADGRG1, ARL13B, CDK5R1, DAB2IP, DIXDC1, EFHC1, FOXB1, HTR6, LAMB1, LRRK2, NDEL1, OGDH, RELN, ROBO1, RTN4, SLIT2, SRGAP2, SUN1, SUN2, ZMIZ1

Identifier: GO:0021885
Parent terms: is a cell migration; part of forebrain development
Child terms with annotated genes: telencephalon cell migration (21); cell migration in diencephalon (1)
